growth hormone-releasing hormone activity
Sus scrofa, Gene Ontology annotations

The action characteristic of growth hormone-releasing hormone, any of a family of peptide hormones that act on the anterior pituitary to stimulate the secretion of growth hormone and exert a trophic effect on the gland.

Identifier: GO:0016608
Synonyms: GHRF activity; GHRH activity
Parent terms: is a hormone activity
Aspect: molecular function
Evidence codes: IBA biological aspect of ancestor; IEA electronic annotation; ISS sequence or structural similarity

Genes annotated directly (1):
- GHRL (ghrelin and obestatin prepropeptide): enables, IEA; IBA; ISS
